Organism: Caenorhabditis elegans
Source: WormEnrichr library Phenotypes WormBase 2018
Set type: genes associated with a phenotype

Genes (13):
- eri-3 (Reverse transcriptase domain-containing protein)
- mev-1 (Succinate dehydrogenase cytochrome b560 subunit, mitochondrial)
- cul-5 (Cullin-5)
- fer-7
- age-1 (Phosphatidylinositol 3-kinase age-1)
- zyg-13
- unc-31 (Calcium-dependent secretion activator)
- rbx-2 (RING-box protein 2)
- mib-1 (RING-type domain-containing protein)
- fer-6
- daf-2 (Insulin-like receptor subunit beta;Protein kinase domain-containing protein;receptor protein-tyrosine kinase)
- let-23 (Receptor tyrosine-protein kinase let-23;receptor protein-tyrosine kinase)
- fer-1 (C2 domain-containing protein;Sperm vesicle fusion protein fer-1)

Gene set: hermaphrodite fertility variant WBPhenotype:0000806
